Organism: Xenopus tropicalis
Source: Gene Ontology annotations
Aspect: molecular function
Evidence codes: IBA biological aspect of ancestor; IEA electronic annotation

Genes annotated directly (1):
- xdh: enables, IEA; IBA

GO term: xanthine dehydrogenase activity
Catalysis of the reaction: xanthine + NAD+ + H2O = urate + NADH + H+.
Identifier: GO:0004854
Parent terms: is a oxidoreductase activity, acting on CH or CH2 groups, NAD or NADP as acceptor
